Gene set: positive regulation of fat cell differentiation
Species: Homo sapiens
Database: Harmonizome dataset GO Biological Process Annotations 2023
Description: Any process that activates or increases the frequency, rate or extent of adipocyte differentiation. (Gene Ontology, GO_0045600)
Link: http://amigo.geneontology.org/amigo/term/GO_0045600
Set type: biological process
Association: gene-biological process associations from curated gene annotations
Measurement: association by literature curation

Genes (51):
PPARD, LRP5, INS, CMKLR1, BMP7, ZBTB7B, ADIG, ASXL2, XBP1, SFRP2, WDFY2, ADIRF, RREB1, NOCT, CREB1, SULT1E1, METRNL, ZBTB16, PTGS2, GDF3, AKT1, RARRES2, FRZB, CEBPB, AAMDC,
HNRNPU, SFRP1, FNDC5, LCP1, SYAP1, TRPM4, CARM1, NAPEPLD, LMO3, PIM1, ZFP36, ZFP36L1, BMP2, TMEM64, CDS1, ID2, TFE3, SIRT6, ZC3H12A, MEDAG, SOX13, CREBL2, SIX1, ZNF385A, PPARG,
VSTM2A
